Relations of Homo sapiens KAT6A in curated interaction databases, through Pathway Commons

KAT6A interacts with ABLIM2 (BioGRID) [PMID 33961781]; ACTG1 (BioGRID) [PMID 36180891]; ACTR2 (BioGRID) [PMID 36180891]; ACTR3 (BioGRID) [PMID 36180891]; AHCY (BioGRID) [PMID 36180891]; AKT1 (BioGRID) [PMID 23431171]; ALB (BioGRID) [PMID 36180891]; ALDH18A1 (BioGRID) [PMID 36180891]; ANXA2 (BioGRID) [PMID 36180891]; APEX1 (BioGRID) [PMID 34079125]; APOA1 (BioGRID) [PMID 36180891]; APOA2 (BioGRID) [PMID 36180891]; APOB (BioGRID) [PMID 36180891]; APP (BioGRID) [PMID 21832049]; ARPC2 (BioGRID) [PMID 36180891]; ARPC3 (BioGRID) [PMID 36180891]; ARPC4 (BioGRID) [PMID 36180891]; ATG4B (BioGRID) [PMID 33995658]; ATIC (BioGRID) [PMID 33995658]; ATN1 (IntAct/BioGRID/HPRD) [PMID 16713569]; ATP1A3 (BioGRID) [PMID 36180891]; ATP5F1A (BioGRID) [PMID 36180891]; ATP5F1B (BioGRID) [PMID 36180891]; ATXN1 (IntAct/BioGRID/HPRD) [PMID 16713569]; B3GLCT (BioGRID) [PMID 33995658].
KAT6A interacts with BAP1 (BioGRID) [PMID 19615732, 19815555, 20805357, 26186194, 26416890, 27705803 and 6 more]; BRD1 (BioGRID) [PMID 24981860, 31753913]; BRD4 (BioGRID) [PMID 34536441]; BRPF1 (BioGRID) [PMID 18469222, 18794358, 19001415, 24981860]; BRPF3 (BioGRID) [PMID 24981860, 31753913]; C1QBP (BioGRID) [PMID 36180891]; C3 (BioGRID) [PMID 36180891]; CACYBP (BioGRID) [PMID 36180891]; CAD (BioGRID) [PMID 36180891]; CAND1 (BioGRID) [PMID 36180891]; CAPZA1 (BioGRID) [PMID 36180891]; CAPZA2 (BioGRID) [PMID 36180891]; CARM1 (BioGRID) [PMID 36180891]; CASP2 (BioGRID) [PMID 33995658]; CBS (BioGRID) [PMID 36180891]; CBX3 (BioGRID) [PMID 36180891]; CCNB1 (IntAct/BioGRID) [PMID 26496610]; CCT2 (BioGRID) [PMID 36180891]; CCT3 (BioGRID) [PMID 36180891]; CCT4 (BioGRID) [PMID 36180891]; CCT5 (BioGRID) [PMID 36180891]; CCT6A (BioGRID) [PMID 36180891]; CCT7 (BioGRID) [PMID 36180891]; CCT8 (BioGRID) [PMID 36180891]; CDK1 (BioGRID) [PMID 36180891].
KAT6A interacts with CENPA (BioGRID) [PMID 34079125]; CLTC (BioGRID) [PMID 36180891]; CMAS (BioGRID) [PMID 33995658]; CNP (BioGRID) [PMID 36180891]; COP1 (BioGRID) [PMID 33995658]; COPG1 (BioGRID) [PMID 36180891]; CPNE3 (BioGRID) [PMID 36180891]; CREBBP (BioGRID) [PMID 15657427, 17697320]; CRK (IntAct/BioGRID) [PMID 26496610]; CSNK2A1 (BioGRID) [PMID 33961781, 36180891]; CSNK2A2 (BioGRID) [PMID 24981860]; CSNK2B (BioGRID) [PMID 33961781, 35271311]; CTNNB1 (BioGRID) [PMID 34079125]; CTRL (BioGRID) [PMID 33961781]; CUL5 (BioGRID) [PMID 36180891]; DAB2IP (BioGRID) [PMID 33961781]; DAD1 (BioGRID) [PMID 35271311]; DANCR (BioGRID) [PMID 31863900]; DARS1 (BioGRID) [PMID 36180891]; DBNL (BioGRID) [PMID 33995658]; DDB1 (BioGRID) [PMID 36180891]; DDOST (BioGRID) [PMID 35271311]; DDX1 (BioGRID) [PMID 36180891]; DDX17 (BioGRID) [PMID 36180891]; DEK (BioGRID) [PMID 33995658].
KAT6A interacts with DENR (BioGRID) [PMID 36180891]; DHPS (BioGRID) [PMID 36180891]; DNAJA1 (BioGRID) [PMID 36180891]; DNAJA2 (BioGRID) [PMID 36180891]; DNPEP (BioGRID) [PMID 36180891]; DRG1 (BioGRID) [PMID 36180891]; DUT (BioGRID) [PMID 36180891]; DYNC1I2 (BioGRID) [PMID 36180891]; EEF1A1 (BioGRID) [PMID 36180891]; EEF1B2 (BioGRID) [PMID 36180891]; EEF1D (BioGRID) [PMID 36180891]; EEF1E1 (BioGRID) [PMID 36180891]; EEF1G (BioGRID) [PMID 36180891]; EEF2 (BioGRID) [PMID 36180891]; EFTUD2 (BioGRID) [PMID 36180891]; EIF4A1 (BioGRID) [PMID 36180891]; EIF4E (BioGRID) [PMID 36180891]; EIF4E2 (BioGRID) [PMID 36180891]; ELAVL1 (BioGRID) [PMID 19322201]; ELF1 (BioGRID) [PMID 35140242]; ELF2 (BioGRID) [PMID 35140242]; ELF4 (BioGRID) [PMID 35140242]; EMD (BioGRID) [PMID 36180891]; EN1 (BioGRID) [PMID 35140242]; ENO1 (BioGRID) [PMID 36180891].
KAT6A interacts with EP300 (BioGRID) [PMID 19001415]; ERG (BioGRID) [PMID 35140242]; ESR1 (BioGRID) [PMID 17697320]; EXOSC2 (BioGRID) [PMID 26496610]; FARSA (BioGRID) [PMID 36180891]; FASN (BioGRID) [PMID 36180891]; FEV (BioGRID) [PMID 35140242]; FHL2 (BioGRID) [PMID 33961781]; FLNA (BioGRID) [PMID 36180891]; FOXI1 (BioGRID) [PMID 35140242]; FOXK1 (BioGRID) [PMID 26186194, 26416890, 27705803, 28514442, 32669118]; FOXK2 (BioGRID) [PMID 24748658, 25609649, 26416890, 27705803, 32669118]; GAPDH (BioGRID) [PMID 36180891]; GARS1 (BioGRID) [PMID 36180891]; GATA2 (BioGRID) [PMID 35140242]; GDI2 (BioGRID) [PMID 36180891]; GIT1 (BioGRID) [PMID 31863900]; GLUL (BioGRID) [PMID 36180891]; GSR (BioGRID) [PMID 36180891]; GSTM2 (BioGRID) [PMID 36180891]; H1-2 (BioGRID) [PMID 36180891]; H1-3 (BioGRID) [PMID 36180891]; H1-4 (BioGRID) [PMID 36180891]; H2AC20 (BioGRID) [PMID 36180891]; H2AZ1 (BioGRID) [PMID 35271311].
KAT6A interacts with H2BC12 (BioGRID) [PMID 36180891]; H2BC17 (BioGRID) [PMID 24981860]; H2BC18 (BioGRID) [PMID 33995658]; H2BC21 (BioGRID) [PMID 35271311]; H3-3A (BioGRID) [PMID 36089195]; H3-3B (BioGRID) [PMID 36089195]; H3-4 (BioGRID) [PMID 22713874, 23063713, 23431171]; H3-5 (BioGRID) [PMID 17925393]; H3C1 (BioGRID) [PMID 11742995, 27775714]; H3C10 (BioGRID) [PMID 11742995, 27775714]; H3C11 (BioGRID) [PMID 11742995, 27775714]; H3C12 (BioGRID) [PMID 11742995, 27775714]; H3C13 (BioGRID) [PMID 20581860]; H3C14 (BioGRID) [PMID 20581860]; H3C15 (BioGRID) [PMID 20581860]; H3C2 (BioGRID) [PMID 11742995, 27775714]; H3C3 (BioGRID) [PMID 11742995, 27775714]; H3C4 (BioGRID) [PMID 11742995, 27775714]; H3C6 (BioGRID) [PMID 11742995, 27775714]; H3C7 (BioGRID) [PMID 11742995, 27775714]; H3C8 (BioGRID) [PMID 11742995, 27775714]; H4C1 (BioGRID) [PMID 11742995, 17925393, 23431171, 26625199, 30804502, 36180891]; H4C11 (BioGRID) [PMID 11742995, 17925393, 23431171, 26625199, 30804502, 36180891]; H4C12 (BioGRID) [PMID 11742995, 17925393, 23431171, 26625199, 30804502, 36180891]; H4C13 (BioGRID) [PMID 11742995, 17925393, 23431171, 26625199, 30804502, 36180891].
KAT6A interacts with H4C14 (BioGRID) [PMID 11742995, 17925393, 23431171, 26625199, 30804502, 36180891]; H4C15 (BioGRID) [PMID 11742995, 17925393, 23431171, 26625199, 30804502, 36180891]; H4C16 (BioGRID) [PMID 11742995, 17925393, 23431171, 26625199, 30804502, 36180891]; H4C2 (BioGRID) [PMID 11742995, 17925393, 23431171, 26625199, 30804502, 36180891]; H4C3 (BioGRID) [PMID 11742995, 17925393, 23431171, 26625199, 30804502, 36180891]; H4C4 (BioGRID) [PMID 11742995, 17925393, 23431171, 26625199, 30804502, 36180891]; H4C5 (BioGRID) [PMID 11742995, 17925393, 23431171, 26625199, 30804502, 36180891]; H4C6 (BioGRID) [PMID 11742995, 17925393, 23431171, 26625199, 30804502, 36180891]; H4C8 (BioGRID) [PMID 11742995, 17925393, 23431171, 26625199, 30804502, 36180891]; H4C9 (BioGRID) [PMID 11742995, 17925393, 23431171, 26625199, 30804502, 36180891]; HADHA (BioGRID) [PMID 36180891]; HAT1 (BioGRID) [PMID 36180891]; HBG1 (BioGRID) [PMID 36180891]; HCFC1 (BioGRID) [PMID 26416890, 27705803, 32669118]; HECW2 (BioGRID) [PMID 24163370]; HEMGN (BioGRID) [PMID 24740910]; HGH1 (BioGRID) [PMID 33995658]; HMGA1 (BioGRID) [PMID 35271311]; HMGA2 (BioGRID) [PMID 36180891]; HMGN1 (BioGRID) [PMID 36180891]; HMGN2 (BioGRID) [PMID 36180891]; HMGN5 (BioGRID) [PMID 35271311]; HNF1B (BioGRID) [PMID 35140242]; HNF4A (BioGRID) [PMID 35140242]; HNRNPA1 (BioGRID) [PMID 36180891].
KAT6A interacts with HNRNPF (BioGRID) [PMID 36180891]; HNRNPH1 (BioGRID) [PMID 36180891]; HNRNPK (BioGRID) [PMID 36180891]; HNRNPL (BioGRID) [PMID 28611215]; HNRNPU (BioGRID) [PMID 36180891]; HPRT1 (BioGRID) [PMID 36180891]; HRG (BioGRID) [PMID 24981860]; HSD17B10 (BioGRID) [PMID 36180891]; HSP90AA1 (BioGRID) [PMID 36180891]; HSP90AB1 (BioGRID) [PMID 36180891]; HSPA14 (BioGRID) [PMID 36180891]; HSPA1A (BioGRID) [PMID 36180891]; HSPA1B (BioGRID) [PMID 36180891]; HSPA4 (BioGRID) [PMID 19001415]; HSPA5 (BioGRID) [PMID 36180891]; HSPA7 (BioGRID) [PMID 36180891]; HSPA9 (BioGRID) [PMID 36180891]; HSPD1 (BioGRID) [PMID 33995658, 36180891]; HSPH1 (BioGRID) [PMID 36180891]; HUWE1 (BioGRID) [PMID 36180891]; ILF2 (BioGRID) [PMID 36180891]; IMPDH2 (BioGRID) [PMID 36180891]; ING4 (IntAct/BioGRID) [PMID 24981860]; ING5 (IntAct/BioGRID) [PMID 16387653, 18794358, 24981860, 26496610, 33961781]; ISOC1 (BioGRID) [PMID 36180891].
KAT6A interacts with ISX (BioGRID) [PMID 35140242]; JADE1 (BioGRID) [PMID 24981860]; JADE2 (BioGRID) [PMID 24981860]; JADE3 (BioGRID) [PMID 24981860]; KAT6B (BioGRID) [PMID 24981860]; KAT7 (BioGRID) [PMID 24981860]; KDM1B (BioGRID) [PMID 26186194, 26496610, 27705803, 28514442, 33961781]; KDM6A (BioGRID) [PMID 29785026]; KHSRP (BioGRID) [PMID 36180891]; KMT2A (BioGRID) [PMID 20581860, 23994619]; KMT2C (BioGRID) [PMID 29785026]; KPNA2 (BioGRID) [PMID 36180891]; KPNB1 (BioGRID) [PMID 36180891]; KRBOX4 (BioGRID) [PMID 26496610]; KRT1 (BioGRID) [PMID 36180891]; KRT10 (BioGRID) [PMID 36180891]; KRT2 (BioGRID) [PMID 36180891]; KRT9 (BioGRID) [PMID 36180891]; KRTCAP2 (BioGRID) [PMID 35271311]; L1TD1 (IntAct/BioGRID) [PMID 26496610]; LRPPRC (BioGRID) [PMID 36180891]; MAFK (BioGRID) [PMID 17083329]; MAT2A (BioGRID) [PMID 36180891]; MBD5 (BioGRID) [PMID 26186194, 28514442, 33961781, 36180891]; MBD6 (BioGRID) [PMID 26186194, 27705803, 28514442, 32296183, 33961781, 36180891].
KAT6A interacts with MCTS1 (BioGRID) [PMID 36180891]; MEAF6 (IntAct/BioGRID) [PMID 18794358, 24981860, 28514442, 33961781]; MTAP (BioGRID) [PMID 36180891]; MTCH2 (BioGRID) [PMID 36180891]; MTHFD1 (BioGRID) [PMID 36180891]; MTX2 (BioGRID) [PMID 36180891]; MYC (BioGRID) [PMID 35140242]; NCL (BioGRID) [PMID 36180891]; NDUFA10 (BioGRID) [PMID 36180891]; NDUFA5 (BioGRID) [PMID 36180891]; NDUFA8 (BioGRID) [PMID 36180891]; NDUFS1 (BioGRID) [PMID 36180891]; NDUFS3 (BioGRID) [PMID 36180891]; NDUFV1 (BioGRID) [PMID 36180891]; NFYC (BioGRID) [PMID 35140242]; NME1 (BioGRID) [PMID 36180891]; NME2 (BioGRID) [PMID 36180891]; NPM1 (BioGRID) [PMID 36180891]; NUCKS1 (BioGRID) [PMID 35271311]; NUDT12 (BioGRID) [PMID 33995658]; NUDT16L1 (BioGRID) [PMID 36180891]; NUDT21 (BioGRID) [PMID 36180891]; NUMA1 (BioGRID) [PMID 35271311]; NUP43 (BioGRID) [PMID 37689310]; OGT (BioGRID) [PMID 26416890, 27705803, 32669118].
KAT6A interacts with ORC2 (BioGRID) [PMID 36180891]; ORC3 (BioGRID) [PMID 36180891]; OST4 (BioGRID) [PMID 35271311]; OSTC (BioGRID) [PMID 35271311]; OTUD3 (BioGRID) [PMID 33995658]; PABPN1 (BioGRID) [PMID 33995658]; PAICS (BioGRID) [PMID 36180891]; PARK7 (BioGRID) [PMID 36180891]; PARP1 (BioGRID) [PMID 36180891]; PAX6 (BioGRID) [PMID 35140242]; PCBP1 (BioGRID) [PMID 36180891]; PCBP2 (BioGRID) [PMID 36180891]; PCNA (BioGRID) [PMID 36180891]; PDS5A (BioGRID) [PMID 36180891]; PFDN2 (BioGRID) [PMID 36180891]; PHB2 (BioGRID) [PMID 36180891]; PHF14 (IntAct/BioGRID) [PMID 26496610]; PHGDH (BioGRID) [PMID 36180891]; PIP4K2C (BioGRID) [PMID 33995658]; PKM (BioGRID) [PMID 36180891]; PML (BioGRID) [PMID 23431171]; PNPLA8 (IntAct/BioGRID) [PMID 26496610]; PPA2 (BioGRID) [PMID 36180891]; PPIA (BioGRID) [PMID 36180891]; PPP1CC (BioGRID) [PMID 36180891].
KAT6A interacts with PPP2CA (BioGRID) [PMID 36180891]; PPP2R1A (BioGRID) [PMID 36180891]; PPP2R5C (BioGRID) [PMID 33995658]; PRDX1 (BioGRID) [PMID 36180891]; PRDX2 (BioGRID) [PMID 36180891]; PRDX3 (BioGRID) [PMID 36180891]; PRDX6 (BioGRID) [PMID 36180891]; PRKDC (BioGRID) [PMID 36180891]; PRMT1 (BioGRID) [PMID 36180891]; PRMT5 (BioGRID) [PMID 36180891]; PRNP (BioGRID) [PMID 36543142]; PRPF40A (BioGRID) [PMID 15231748]; PRPS1 (BioGRID) [PMID 36180891]; PRSS1 (BioGRID) [PMID 36180891]; PSMC3IP (BioGRID) [PMID 36180891]; PSME3 (BioGRID) [PMID 36180891]; PTBP1 (BioGRID) [PMID 36180891]; RAB5B (BioGRID) [PMID 26496610]; RAN (BioGRID) [PMID 36180891]; RANGAP1 (IntAct/BioGRID) [PMID 30021884, 36180891]; RARA (BioGRID) [PMID 36180891]; RBBP4 (BioGRID) [PMID 36180891]; RBMX (BioGRID) [PMID 36180891]; RCC2 (BioGRID) [PMID 36180891]; RERE (IntAct/BioGRID/HPRD) [PMID 16713569].
KAT6A interacts with RIOX2 (BioGRID) [PMID 36180891]; RNPS1 (IntAct/BioGRID) [PMID 26496610]; RPL10 (IntAct/BioGRID) [PMID 26496610]; RPL12 (BioGRID) [PMID 36180891]; RPN1 (BioGRID) [PMID 35271311]; RPN2 (BioGRID) [PMID 35271311]; RPS10 (BioGRID) [PMID 36180891]; RPS16 (BioGRID) [PMID 36180891]; RPS18 (BioGRID) [PMID 36180891]; RPS19 (BioGRID) [PMID 36180891]; RPS25 (BioGRID) [PMID 36180891]; RPS27A (BioGRID) [PMID 36180891]; RPS3 (BioGRID) [PMID 36180891]; RPS7 (BioGRID) [PMID 36180891]; RSF1 (IntAct/BioGRID) [PMID 26496610]; RSU1 (BioGRID) [PMID 36180891]; RTCB (BioGRID) [PMID 36180891]; RTRAF (BioGRID) [PMID 36180891]; RUNX1 (BioGRID/HPRD) [PMID 11742995, 15331439, 16702405]; RUVBL1 (BioGRID) [PMID 36180891]; RUVBL2 (BioGRID) [PMID 36180891]; SDHA (BioGRID) [PMID 36180891]; SEC23A (BioGRID) [PMID 36180891]; SEPTIN7 (BioGRID) [PMID 36180891]; SF3A1 (BioGRID) [PMID 36180891].
KAT6A interacts with SF3A3 (BioGRID) [PMID 33995658]; SF3B2 (BioGRID) [PMID 36180891]; SF3B3 (BioGRID) [PMID 36180891]; SKIC8 (BioGRID) [PMID 36180891]; SLC25A13 (BioGRID) [PMID 36180891]; SLC25A5 (BioGRID) [PMID 36180891]; SLURP1 (BioGRID) [PMID 27705803]; SMAD3 (BioGRID) [PMID 34392614]; SNRPA1 (BioGRID) [PMID 36180891]; SNRPD1 (BioGRID) [PMID 36180891]; SNRPD2 (BioGRID) [PMID 36180891]; SNRPD3 (BioGRID) [PMID 36180891]; SNU13 (BioGRID) [PMID 36180891]; SPI1 (HPRD) [PMID 16702405]; SSRP1 (BioGRID) [PMID 35271311]; STOML2 (BioGRID) [PMID 36180891]; STT3A (BioGRID) [PMID 35271311]; STT3B (BioGRID) [PMID 35271311]; SYMPK (BioGRID) [PMID 23994619]; TCP1 (BioGRID) [PMID 36180891]; TEAD1 (BioGRID) [PMID 35140242]; TLE3 (BioGRID) [PMID 37689310]; TLX1 (BioGRID) [PMID 35140242]; TMPO (BioGRID) [PMID 36180891]; TNRC6B (IntAct/BioGRID) [PMID 26496610].
KAT6A interacts with TOP3B (BioGRID) [PMID 35748872]; TP53 (BioGRID) [PMID 19001415, 23431171]; TRAF6 (BioGRID) [PMID 17353931]; TRIM25 (BioGRID) [PMID 29117863]; TRIM28 (BioGRID) [PMID 36180891]; TRIM65 (BioGRID) [PMID 33995658]; TRMT10C (BioGRID) [PMID 36180891]; TRMT112 (BioGRID) [PMID 36180891]; TTC4 (BioGRID) [PMID 33995658]; TUBA1B (BioGRID) [PMID 36180891]; TUBA1C (BioGRID) [PMID 27705803]; TUBB (BioGRID) [PMID 36180891]; TUBB4B (BioGRID) [PMID 36180891]; TUFM (BioGRID) [PMID 36180891]; UBA1 (BioGRID) [PMID 36180891]; UBA52 (BioGRID) [PMID 36180891]; UBB (BioGRID) [PMID 36180891]; UBC (BioGRID) [PMID 26416890, 36180891]; UBE2E1 (BioGRID) [PMID 30349006]; UBE2E2 (BioGRID) [PMID 30349006]; UBE2E3 (BioGRID) [PMID 30349006]; UBE2U (IntAct/BioGRID) [PMID 19690564]; UQCRC2 (BioGRID) [PMID 36180891]; USP11 (BioGRID) [PMID 36180891]; USP7 (IntAct) [PMID 35044719].
KAT6A interacts with VCP (BioGRID) [PMID 36180891]; VDAC1 (BioGRID) [PMID 36180891]; VDAC2 (BioGRID) [PMID 36180891]; VIM (BioGRID) [PMID 36180891]; VIRMA (BioGRID) [PMID 29507755]; VPS35 (BioGRID) [PMID 36180891]; VPS37B (BioGRID) [PMID 36180891]; WDR5 (IntAct/BioGRID) [PMID 20581860, 36180891]; XRCC6 (BioGRID) [PMID 36180891]; YBX1 (BioGRID) [PMID 36180891]; YWHAE (BioGRID) [PMID 36180891]; YWHAZ (BioGRID) [PMID 36180891]; YY1 (BioGRID) [PMID 35140242]; ZBTB2 (BioGRID) [PMID 33301849]; ZRANB1 (BioGRID) [PMID 35944360].
KAT6A is in a complex with BRD1 (IntAct/CORUM) [PMID 14681455, 16387653, 18794358, 24633655]; BRPF1 (IntAct/CORUM) [PMID 14681455, 16387653, 18794358, 24633655]; BRPF3 (IntAct/CORUM) [PMID 14681455, 16387653, 18794358, 24633655]; ING5 (IntAct/CORUM) [PMID 14681455, 16387653, 18794358, 24633655]; KAT6B (CORUM) [PMID 16387653]; MEAF6 (IntAct/CORUM) [PMID 14681455, 16387653, 18794358, 24633655].